GO term: telomeric loop disassembly
Species: Canis lupus familiaris
Database: Gene Ontology annotations
Description: The telomere maintenance process in which telomeric loops are disassembled to permit efficient telomere replication.
Identifier: GO:0090657
Synonyms: T loop disassembly; t-loop disassembly
Parent terms: is a telomere maintenance
Child terms with annotated genes: telomeric D-loop disassembly (6)
Aspect: biological process
Evidence codes: IEA electronic annotation

Genes annotated directly (1):
- RTEL1 (regulator of telomere elongation helicase 1): involved in, IEA

Further genes annotated to more specific terms (6):
- BLM (BLM RecQ like helicase)
- WRN (WRN RecQ like helicase)
- SLX4 (SLX4 structure-specific endonuclease subunit)
- TERF1 (telomeric repeat binding factor 1)
- RECQL4 (RecQ like helicase 4)
- TERF2 (telomeric repeat binding factor 2)
